# dehydrated hereditary stomatocytosis 1

Organism: Drosophila melanogaster
Source: Alliance of Genome Resources disease annotations
Evidence codes: IEA electronic annotation

A dehydrated hereditary stomatocytosis that has material basis in heterozygous mutation in the PIEZO1 gene on chromosome 16q24.3.

Associated genes (2):
- Piezo (piezo): implicated via orthology, IEA based on PIEZO1 (Hsa), Piezo1 (Mmu)
- Pzl (Piezo-like): implicated via orthology, IEA based on PIEZO1 (Hsa), Piezo1 (Mmu)

Identifier: DOID:0111576
Synonyms: dehydrated hereditary stomatocytosis 1 with or without pseudohyperkalemia and/or perinatal edema; Dehydrated Hereditary Stomatocytosis, Pseudohyperkalemia, and Perinatal Edema; DEHYDRATED HEREDITARY STOMATOCYTOSIS WITH OR WITHOUT PSEUDOHYPERKALEMIA AND/OR PERINATAL EDEMA; dehydrated hereditary stomatocytosis with or without pseudohyperkalemia and-or perinatal edema hemophagocytic lymphohistiocytosis; DHS1; familial pseudohyperkalemia 1, due to red cell leak
Parent terms: is a autosomal dominant disease; is a dehydrated hereditary stomatocytosis; is a Hyperkalemia; is a Hydrops Fetalis
